PMC5711019 F9
Homo sapiens, Enrichr library PFOCR Pathways 2023

Study: PMC5711019
Set type: genes read from a pathway figure of a published paper
Resource: https://pfocr.wikipathways.org/

Genes (9):
CAT ENPEP INA KCNN3 PITX2 SOD2 WNT11 ZFHX3 ZHX3
